Organism: Homo sapiens
Source: DisGeNET, all sources
Class: Congenital Abnormality

Score 0.1 to 0.3 (6):
FLNB, TBX3, WNT7A, RBM8A, SF3B4, BHLHA9

Disease: Aplasia/Hypoplasia of the ulna
UMLS: C1865571
